# YY1

Organism: Mus musculus
Source: Enrichr library JASPAR PWM Mouse 2025
Set type: genes with a predicted binding motif of a transcription factor near the promoter
Resource: https://jaspar.elixir.no/

Genes (2500):
A1bg, Aadac, Aadacl2, Aadacl4, Aasdh, Aatk, Abca6, Abcb1b, Abcc1, Abce1, Abcg8, Abhd1, Abhd17a, Abhd18, Abi2, Abi3bp, Ablim1, Abraxas2, Acaa1a, Acad9, Accs, Acd, Acer3, Ackr1, Ackr4,
Acot1, Acot11, Acrbp, Acsbg1, Acsbg2, Actl10, Actr1b, Actr3b, Acvrl1, Adam12, Adam18, Adam2, Adam20, Adam29, Adam32, Adamts13, Adamts16, Adat3, Adcy8, Add2, Adgrb2, ADH6, Adh7, Adhfe1, Adipoq,
Adipor1, Aebp2, Afg1l, Afg2b, Afmid, Aga, Ager, Aggf1, Agl, Agmo, Agtr1a, Ahi1, Aifm2, Ak1, Ak8, Akap11, Akap13, Akap4, Akr1b10, Akr1d1, Aktip, Aldh1a1, Aldh7a1, Aldob, Alox15,
Alox8, Als2, Als2cl, Alyref, Amacr, Amz1, Anapc10, Anapc4, Anapc7, Angel1, Angpt1, Angptl8, Ankfn1, Ankrd34b, Ano1, Ano3, Antxrl, Anxa10, Anxa13, Anxa3, Anxa6, ANXA8L1, Aoc1, Ap3d1, Aph1b,
Aplnr, Apod, Apol7a, App, AQP12B, Aqp2, Aqp7, Arap3, Arhgap17, Arhgap18, Arhgap29, Arhgap33, Arhgap40, Arhgef10, Arhgef15, Arhgef33, Arhgef37, Arhgef7, Arid3a, Arid3c, Arid4a, Arid5b, Ark2c, Arl5c, Armc6,
ARMCX5-GPRASP2, Armh2, ARPC4-TTLL3, Asb14, Asb9, Ascc2, Ascl5, Asdurf, Asgr1, Asmt, Aspa, Asprv1, Aspscr1, Asrgl1, Ass1, Atat1, Atg10, Atg2a, Atg4a, Atoh7, Atp13a4, Atp1a3, Atp1b2, Atp2b4, Atp5f1a,
Atp5f1d, Atp5if1, Atp6v0a1, Atp6v0c, Atp6v0d2, Atp6v0e, Atp6v1b1, Atp8a2, Atp9a, Atpaf1, Atrip, Atrn, Atxn1l, Atxn3, Atxn7, AU040320, Auh, Avpr2, Axin1, B2m, B3galt2, B3gat2, B3gat3, Bad, Baiap2l1,
Banf2, Barhl2, Batf2, Bbc3, Bche, Bcl10, Bcl11b, Bcl2a1a, Bcl2l12, Bcl2l13, Bcl2l14, Bcl7b, Bcl9l, Bdkrb1, Bex2, Bex4, Bglap, Bhmt, Bin1, Bloc1s5, Bloc1s6, Bltp3b, Bmp10, Bmp3, Bmp5,
Bmp7, Bop1, Borcs5, Borcs8, Bpifa1, Bpifc, Braf, Brcc3, Brd1, Brinp3, Brms1l, Bsph1, Bsx, Btf3l4, Btg1, Btg2, Btg4, Btk, Btnl2, BUB1B-PAK6, Bub3, C1d, C1galt1c1, C1qa, C1qtnf3,
C1qtnf6, C1ra, C1rl, C4a, C4bp, C5ar2, C8a, Ca13, Ca5b, Ca8, Ca9, Cabp5, Cacna1c, Cacna2d4, Cacnb3, Cacng1, Cacng3, Cadps2, Calb1, Calca, Calr, Camkv, Caml, Capn13, Capstert,
Capza1, Cpb1, Card19, Card6, Casp14, Catsperd, Catsperg2, Cavin2, Cavin3, Cbr1, Cbx7, Cc2d2a, Ccar1, Ccdc112, Ccdc124, Ccdc148, Ccdc174, Ccdc177, Ccdc180, Ccdc182, Ccdc184, Ccdc190, Ccdc198, Ccdc201, Ccdc25,
Ccdc43, Ccdc71l, Ccdc88a, Cchcr1, CCL21, CCL23, Ccl24, Ccl27a, Ccl5, Ccm2, Ccnb2, Ccnt1, Ccnyl1, Ccr3, Ccser1, Cct6b, Cd163, Cd180, Cd19, Cd1d1, Cd2, Cd200, Cd200r1, Cd209a, Cd209b,
Cd300c, Cd300e, Cd300lf, Cd34, Cd52, Cd53, Cd55, Cd59a, Cd83, CD8B2, Cdc14a, Cdc16, Cdc34, Cdc37, Cdc5l, Cdh15, Cdh17, Cdhr4, Cdin1, Cdk14, Cdk16, Cdk2ap1, Cdk3, Cdk5rap3, Cdkal1,
Cdkl3, Cdon, Cdx4, Cel, Cela3a, Celf2, Cenph, Cenpo, Cenpq, Cep126, Cep131, Cep135, Cep152, Cep20, Cep43, Cep72, Cep83, Cept1, Cers6, Cert1, Ces1g, CES2, CES3, Ces4a, Ces5a,
Cfap107, Cfap119, Cfap161, Cfap221, Cfap36, Cfap73, Cfap77, Ch25h, Champ1, Chchd1, Chct1, Chd7, Chdh, Chfr, Chga, Chia1, Chic1, Chmp1b, Chn1, Chodl, Chp2, Chpt1, Chrnb4, Chst14, Chst7,
Chst9, Chtop, Churc1, CHURC1-FNTB, Cib2, Cimap1c, Cimip2c, Cimip4, Cimip7, Ciroz, Cklf, Cks2, Clasrp, Clcn6, Cldn11, Cldn18, Cldn20, CLDN34, Cldn9, Cldnd2, Clec10a, Clec1a, Clec2d, Clec2l, Clec3b,
Clec4a2, CLEC4C, Clec4n, Clhc1, Clic3, Clk4, Clps, Clstn1, Clstn3, Cmc1, Cmc4, Cmtm3, Cndp2, Cnga3, Cnksr1, Cnnm1, Cnot10, Cntln, Cntn2, Cntnap4, Cntrl, Coa4, Coa7, Cog1, Cog4,
Cog5, Col1a1, Col1a2, Col27a1, Col3a1, Col6a5, Col9a1, Colec11, Cops2, Cops3, Cops4, Coq10b, Coq5, Coq8b, Coro2b, Cort, Cox6a1, Cox7a1, Cox7a2, Cox8a, Coxfa4l2, Cpa4, Cpne7, Cpt1a, Cpt2,
Cradd, Crim1, Crtac1, Crtap, Cryab, Cryba4, Crybb2, Crygb, Cryz, Csad, Csnk1a1, Cspg4, Cspg5, Csrp1, Cst3, Csta1, Cstpp1, CT45A10, CTAG1B, Ctcfl, Ctnnb1, Ctnnbl1, Ctnnd1, Ctsh, Ctsk,
Ctss, Ctxn2, Cul1, Cux2, Cwc22, Cwc25, Cwf19l2, Cxcl10, Cxcr4, Cxcr5, Cxxc1, Cyb5r4, Cybb, Cyfip1, CYP2A7, CYP3A5, CYP4F12, CYP4F2, CYP4F8, Cys1, Czib, D630045J12Rik, Daglb, Dand5, Daxx,
Dcaf17, Dcaf8, DCAF8L1, Dcakd, Dcdc2a, Dclre1c, Dcp1b, Dcp2, Dctn4, Dctn5, Dcun1d1, Dcun1d5, Ddi2, Ddit4l, Ddo, Ddx11, Ddx17, Ddx18, Ddx46, Ddx47, Ddx51, Decr2, Dedd, Defa6, DEFB105B,
DEFB115, DEFB128, DEFB132, DEFB135, DEFB136, DEFB4B, Dennd10, Dennd2d, Dennd5a, Deptor, Dera, Dgat2, Dguok, Dhcr24, Dhrs11, Dhrs3, Dhrs7c, Dhx15, Dhx38, Dip2b, Diras1, Dlc1, Dlk1, Dlst, Dmbt1,
Dmrta1, Dmtf1, Dnaaf11, Dnaaf9, Dnah3, DNAH7, Dnai7, Dnaja4, Dnajb5, Dnajc5, Dnase1, Dnase1l2, Dnase2b, Dnmt3l, Dock1, Dock2, Dolpp1, Dpcd, Dpep2, Dpep3, Dpp9, Dppa4, Dpysl5, Dqx1, Dram2,
Drd3, Drd4, Drg2, Dscam, Dse, Dsg1a, Dspp, Duox1, Dus4l, Dusp12, Dusp9, Dvl2, Dync2h1, DYNLT1, DYNLT2, Dynlt3, Dytn, E2f7, Ear3, Eci1, Eci2, Eddm13, Edem2, Efcab3, Efcab5,
Efcc1, Egfl7, Egln2, Ehd2, Eif1ax, Eif3i, Eif3m, Eif4a1, Eif4a3, Eif4e1b, Elane, Elf5, Ell2, Elmod3, Elob, Elp5, Emc2, Emcn, Eno1, Enthd1, Entpd4, Entrep3, Eomes, Epb42, Epcam,
Epgn, Epha10, Epha2, Eppk1, Eps8l2, Epyc, Eqtn, Eral1, Erap1, Ercc1, Erfe, Eri1, Eri3, Erich5, Erlin2, Ermard, Errfi1, Esco1, Esd, Esx1, Etfb, Etnppl, Etv3, Etv3l, Exoc3l2,
Exoc3l4, Exoc4, Exosc10, Exosc2, Exph5, Faf1, Faim, Fam107b, Fam110d, Fam111a, Fam124a, Fam133b, Fam13c, Fam169a, Fam178b, Fam180a, Fam193b, Fam229a, FAM236B, Fam50a, Fam81a, Fam8a1, Fam98a, FAM9B, Fancd2os,
Farp1, Farsa, Fasl, Fastkd1, Fbf1, Fbxl19, Fbxl8, Fbxo16, Fbxo17, Fbxo31, Fbxo46, Fbxo7, Fbxw20, Fbxw5, Fcamr, Fcer1a, FCGR2C, Fcrla, Fcrl1, Fcrlb, Fdft1, Fem1c, Fen1, Ferry3, Ffar1, Fgf12,
Fgf4, Flg, Fgg, Fgl1, Fhl5, Fibp, Fis1, Fitm1, Fkbp11, Fkbp15, Fkbp1b, FKBP1C, Fkbp7, Flt4, Flywch2, Fmr1nb, Fnbp4, Fndc9, Fnta, Fosl2, Foxb2, Foxd4, Foxi2, Foxo6, FPGT-TNNI3K,
Fpr2, Fras1, Frmd7, Frrs1, Frrs1l, Frzb, Fsd2, Fshb, Ftsj3, Fundc2, Fuom, Fut7, Fxyd2, Fyb2, Fyn, Fzd9, Fzr1, G6pc3, Gabarapl1, Gal3st3, Galnt18, Galnt5, Ganc, Gapdh, Gapt,
Garin4, Garre1, Gatb, Gatd1, Gbp4, Gbp6, Gbx2, Gca, Gcn1, Gcnt1, Gcnt7, Rgs16, Gdf9, Gdi2, Gdnf, Gen1, Gfap, Gfral, Gfus, Ggn, Ghdc, Ghitm, Gimap6, Gimap7, Gja3,
Gjd4, Gk5, Gkn1, Gli3, Glra2, Glrx3, Glyat, Glyatl3, Glyr1, Gm527, Gna13, Gnat2, Gnb1, Gnb5, Gne, Gng3, Gng8, Gnpda1, Gnrh1, Golga3, Gpaa1, Gpatch2, Gpatch4, Gpatch8, Gpc2,
Gpd1, Gper1, Gpha2, Gpnmb, Gpr107, Gpr137, Gpr142, Gpr149, Gpr151, Gpr160, Gpr171, Gpr33, Gpr34, Gpr35, Gpr39, Gpr62, Gprc5d, Gpx6, Gramd4, GRAPL, Gria1, Grid2, Grik4, Grin2b, Grina,
Grm1, Grxcr1, Gsdma, Gsdmc, Gsg1l2, Gskip, Gstm3, Gstp1, Gsx2, Gtf2h4, Gtf2h5, Gtpbp1, Gtpbp3, Gzmb, Gzmk, H13, H1f1, H2ab2, H2al3, H2bc11, H2bc13, H2bc18, H2bc4, H2BC5, H4C15,
Hacl2, Hagh, Hamp, Hapln2, Hat1, Haus1, Haus7, Havcr1, Hba-x, HBA2, Hbq1a, Hbs1l, Hc, HCAR3, Hdac9, Hddc2, Hddc3, Hdgfl2, Heatr9, Hectd3, Herc4, Hes2, Hexa, Hgd, Higd2a,
Hikeshi, HLA-DMA, HLA-DMB, HLA-DOA, HLA-DQB2, Hltf, Hmgcl, Hnf1a, Hnrnpc, Hnrnpd, Hnrnpul2, Hook1, Hook2, Hook3, Hormad2, Hoxa5, Hoxb1, Hoxc6, Hoxd1, Hp1bp3, Hpcal1, Hpgd, Hpgds, Hrc, Hs3st1,
Hsbp1l1, Hsd17b10, Hsd17b14, Hsd17b4, Hsd3b1, Hsd3b7, Hsf1, Hspa12b, Hspa1b, Hspbap1, Htatsf1, Htr2c, Htr3b, Hykk, Iah1, Ice1, Icmt, Icos, Idh3g, Idi2, Ids, Ifi211, Ifi44, Ifi44l, Ifit1bl2,
Ifit2, Ifna7, Ifng, Ifnl2, Ifnlr1, Ift38, Ift56, Ift70b, Ift80, Igbp1, Igfals, Igfbp5, Ighmbp2, Igsf1, Igsf8, Iho1, Il10rb, Il11, Il12rb1, Il17rb, Il17re, Il18r1, Il1rl1, Il1rl2, Il1rn,
Il2, Il20rb, Il21, Il21r, Il22, Il2ra, Il2rg, Il3, Il31ra, Il4, Il4ra, Il6st, Il7, Impdh2, Impg2, Inf2, Ing4, Inhbe, Inhca, Inpp5b, INS, Insig1, Insl3, Ints2, Ints7,
Ints8, Ipcef1, Ipo7, Iqcb1, Iqcg, Iqcm, Iqgap1, Irag2, Irak3, Irf7, Irgm1, Irx4, Isoc1, ISOC2, ISY1-RAB43, Itga1, Itga10, Itga11, Itga9, Itih4, Itih5, Izumo1, Jade2, Jdp2, Jkamp,
Jmjd1c, Jpt2, Jsrp1, Kansl1, Kash5, Kbtbd6, Kcnd1, Kcne5, Kcnh8, Kcnj1, Kcnj13, Kcnk2, Kcnmb1, Kcns3, Kctd11, Kdelr2, Kdm4c, Kdm6b, KIAA1958, Kidins220, Kif20b, Kif3c, Kif4-ps, Kifbp, KIR2DL4,
Kirrel3, Kitl, Klhdc2, Klhl15, Klhl24, Klhl4, Klhl6, Klk1, Klk10, Klkb1, Klrb1, Klrc1, Kmo, Knl1, Knstrn, Kntc1, Kpna2, Kptn, Krt27, Krt33a, Krt39, Krt5, Krt75, KRTAP10-11, KRTAP13-3,
Krtap16-1, Krtap27-1, Krtap3-3, Krtap4-1, KRTAP4-3, KRTAP4-5, KRTAP5-11, Krtap5-2, Krtap7-1, Krtcap2, Lair1, Lama1, Lama5, Lamc1, Lamtor3, Lancl1, Lancl3, Larp4b, Lars2, Lats1, Lcor, Lcp2, Lctl, Ldhal6b, Leap2,
Leprot, Letmd1, Lgalsl, Lhx6, LILRB5, Lime1, Lin37, Lin52, Lin7c, Lipc, Lipg, Lipk, Llgl1, Lman1, Lmbr1, Lmbrd1, Lmf1, Lmo3, Lmtk2, Lnx1, LOC107987479, LOC112694756, Loxhd1, LPA, Lrfn1,
Lrguk, Lrmda, Lrrc38, Lrrc41, Lrrc49, Lrrc74a, Lrtm3, Lsm4, Lsm5, Lsmem2, Lta4h, Lum, Luzp2, Ly6g5b, Ly6k, Ly6l, LY6S, Ly9, Lypd8, Lyzl6, Lztfl1, Mab21l3, Macc1, Madcam1, Maea,
Maf, Magea10, Mageb2, Mageb5, Mageb6-ps, Magee2, Mageh1, Manf, Map10, Map1s, Map3k11, Map3k12, Map3k21, Map7d2, Mapk1ip1l, Mapk8ip1, Mapkapk3, Mapre2, Marchf2, Marco, Marcol, Marveld2, Matn2, MBD3L5, Mbnl2,
Mboat1, Mcc, Mcidas, Mcmdc2, Meaf6, Med10, Med12, Med13, Med22, Med24, Med27, Med7, Mef2b, Metap1, Metap1d, Metrnl, Mettl13, Mettl3, Mettl9, Mfap1a, Mff, Mfsd8, Mgmt, Mgst2, Miga1,
Mindy3, Mitf, Mkks, Mkln1, Mlc1, Mmab, Mmd, Mmp12, Mmp13, Mmp28, Mms22l, Mns1, Morc1, Moxd1, Mpeg1, Mpz, Mrgprd, Mrgpre, Mrgprg, Mrgprx1, Mroh2a, Mroh2b, Mrpl21, Mrpl40, Mrpl42,
Mrpl52, Mrpl58, Mrps14, Mrps16, Mrps31, Mrps34, Mrps35, Ms4a12, Ms4a18, MS4A6A, Msantd5, Msgn1, Msmb, Mss51, Mstn, Msto1, Mtcl3, Mtf2, Mtfmt, Mtg1, Mtmr10, Mtnr1a, Mto1, Mtpn, Mtx3,
Muc16, Muc20, Mug2, Mxra8, Mybpc2, Myef2, Myf6, Myh3, Myh6, Myl2, Myo1e, Myo3a, Myo5a, Myoc, Myod1, Myrfl, Myt1l, Mzb1, Naaladl1, Nabp1, Nacad, Naif1, Nalcn, Nanos1, Nanos2,
Nanos3, Nap1l2, Nasp, Nat8, Ncbp1, Ncdn, Ncf1, Nck2, Nckipsd, Ncoa3, Ncr1, Ndc1, Ndc80, Ndrg4, Ndst2, Ndufa1, Ndufa2, Ndufa3, Ndufa6, Ndufaf4, Ndufaf6, Ndufb10, Ndufb8, Necab1, Necap1,
Nefl, Neil1, Nek4, Nelfa, Neurl4, Nfatc2, Nfatc4, Nfrkb, Nfyb, Ngef, Nhej1, Nhlh1, Nhlrc1, Nhsl2, Ninj2, Nipsnap3a, Nit1, Nkd1, Nkx1-2, Nlrp10, Nlrp12, Nlrp2, NLRP2B, Nlrp4e, Nlrp9b,
Nme7, Nmral1, Nmt1, Nmur2, Noc4l, Nol10, Myc, Nol6, Nop16, Nopchap1, Nox1, Noxred1, Npas1, Npc1, Npdc1, Nphs2, Nppa, Nprl3, Nqo1, Nr1d1, Nr5a2, Nras, Nsd1, Nsfl1c, Nsmf,
Nsun5, NT5C1B-RDH14, Ntmt2, Ntng2, Ntpcr, Ntrk1, Nucb2, Nudt17, Nup160, Nup210, Nusap1, Nutf2, NUTM2F, Nvl, Nwd1, Nxf3, Nxpe4, Oas1b, Oas2, Oaz1, Obp2b, Obscn, Oca2, Ocel1, Ocm,
Ocrl, Odad3, Odam, Odf2, Oip5, Olah, Olfm4, Olfml2b, Olfml3, Omg, Oosp2, Opn1sw, Or10a3, Or10ad1, OR10AG1, Or10d3, OR10G2, Or10g3, Or10g9, OR10H2, Or10q1, Or10v1, Or10x1, Or10z1, OR11A1,
Or11g2, Or11h4, Or11h6, Or11h7, Or13a1, OR13C8, OR13F1, OR14A2, OR14C36, OR1A2, Or1b1, OR1F1, Id3, Or1j4, Or1q1, Or1r1, Or1s2, OR2A1, Or2a14, Or2ag2, OR2AJ1, OR2AK2, Or2b6, Or2d2, Or2d3,
Or2h1, Or2k2, Or2l13, OR2T5, OR2T7, Or2w3, Or2y1, Or3a1, OR4A16, Or4b1, Or4c11, Or4c15, OR4C16, Or4c3, OR4C45, OR4C46, OR4C6, Or4d1, Or4d2, Or4d5, Or4e1, Or4k15, Or4n5, Or4q3, OR4X2,
Or51d1, Or51f1, Or51m1, Or51q1, OR51T1, OR51V1, Or52b2, Or52e2, OR52E6, OR52I1, Or52j3, Or52n4, Or52r1, Or52w1, Or56a4, Or56b1, OR5AC2, Or5al1, Or5an1, Or5ap2, Or5b3, Or5d14, Or5d18, Or5d3, OR5F1,
OR5H15, OR5J2, Or5k3, OR5K4, OR5L1, Or5m9, OR5P2, OR5P3, OR5T2, OR5T3, Or5v1, OR5W2, Or6a2, Or6b1, Or6b3, Or6c1, Or6c65, Or6c70, Or6c76, Or6k6, Or6s1, Or6y1, OR7A17, OR7D4, OR7E24,
OR7G1, OR7G2, OR7G3, Or8a1, Or8b3, Or8d1, Or8d2, Or8d4, OR8G5, OR8H3, Or8i2, Or8k1, Or8k3, OR8K5, Or8u3, OR9H1, Or9i1, Or9q2, Orai2, Orai3, Orm2, Osbpl6, Oscar, Osgepl1, Ost4,
Otoa, Otos, Otud6a, Otud7a, Otx2, Ovca2, Ovol3, Oxa1l, Oxct2a, Oxt, P2ry10, P4ha2, Pacrgl, Pacsin1, Pafah1b3, Pagr1a, Paip2, Palb2, Pam16, Pank4, Paqr6, Paqr8, Parp11, Parvb, Pasd1,
Pate1, Pate3, Pate4, Patl2, Pcbd1, Pcbd2, Pcbp4, PCDH11Y, Pcdha1, Pcdha10, Pcdha4, Pcdha5, Pcdha6, Pcdha9, Pcdhb12, Pcdhb4, Pcdhb5, Pcdhb7, Pcdhga1, Pcdhga10, Pcdhga5, Pcdhga6, Pcdhgb5, Pcf11, Pcif1,
Pck2, Pcmt1, Pcnx3, Pcolce, Pcsk2, Pdcd1lg2, Pdcl2, Pdcl3, Pde6b, Pde6d, Pde8b, Pdgfra, Pdha2, Pdhx, Pdpk1, Pdpr, Pdss1, Pdxp, Pdzd2, Pdzd9, Pebp1, Peg3, Pemt, Pepd, Per1,
Per2, Pex12, Pex19, Pex2, Pfdn2, Pfdn5, Pgk1, Pglyrp3, Pgpep1l, Phactr4, Phf11, Phf12, Phf24, Phf8, Phka2, Phlda1, Phtf1, Phyhipl, Phykpl, Pick1, Pigk, Pign, Pik3c2g, Pik3c3, Pitpnb,
Piwil4, Pkd1l1, Pkia, Pkm, Pkn2, Pkp4, Pla2g10, Pla2g12b, Pla2g1b, Pla2g2a, Pla2g2e, Pla2g2f, Pla2g4f, Pla2g7, Plac1, Plac8, Plcxd3, Plec, Plg, Plgrkt, Plin4, Plk4, Plp2, Plpbp, Plppr3,
Plppr5, Plscr1, Plxna2, Plxna3, Pm20d1, Pmfbp1, Pmvk, Pnisr, Pnkd, Pnpla5, Pnpla8, Poc1a, Pola1, Pold4, Poldip3, Pole4, Polh, Poll, Polr1a, Polr1b, Polr1d, Polr2g, Polr2i, POLR2J3, Polr2k,
Polrmt, Pom121l12, Popdc3, Potefam1, PPAN-P2RY11, Ppargc1a, Ppfia3, Ppm1a, Ppm1j, Ppp1ca, Ppp1r14d, PPP1R2B, Ppp1r3a, Ppp2r1b, Ppp2r2a, Ppp2r2b, Ppp4r3c1, Ppt1, Ppy, PRAMEF7, Prdm13, Prdx5, Prex1, Prickle1, Prim2,
Prkaa1, Prkaa2, Prkar2b, Prkcq, Prkcsh, Prkd1, Prkd2, Prl, Prmt9, Proc, Prokr2, Prom2, Prox2, Prph2, Prps1l1, Prr12, PRR23B, Prr30, Prr5l, Prss2, Prx, Psat1, Psd3, Psenen, Psma7,
Psma8, Psmb11, Psmc4, Psmc5, Psmd10, Psmd11, Psmd12, Psme1, Pstpip2, Ptbp1, Ptcd3, Ptchd3, Pter, Ptger2, Ptger4, Ptges2, Ptgfrn, Ptk2b, Ptov1, Ptpmt1, Ptpn20, Ptpn22, Ptprc, Ptpre, Ptprq,
Ptprz1, Ptrh2, Ptrhd1, Pttg1ip2, Pudp, Puf60, Pvrig, Pwwp3b, Pxmp2, Qpct, Qrfpr, Qtgal, Qtrt2, R3hcc1, R3hdm1, Rab11fip4, Rab17, Rab22a, Rab29, Rab33b, Rab39b, Rab3gap1, Rab7, Rab9, Rab9b,
Rabgap1, Rad23a, Rad50, Rad51ap1, Raet1e, Rai14, Ralgds, Ralyl, Rapsn, Rarb, Rarres2, RASA4B, Rasgrp4, RBAK-RBAKDN, Rbbp8, Rbm15, Rbm17, Rbm19, Rbm22, Rbm44, Rbm45, Rbm7, Rbm8a, RBMY1D, Rbpjl,
Rbpms2, Rcan1, Rcan2, Rdh16, Rdh5, Rdh8, REG1A, REG1B, Repin1, Reps1, Retn, Retnlb, Retsat, Rexo1, Rexo2, Rfx5, Rfxank, Rgn, Rgs18, Rgs3, Rgs8, Rhbdd2, Rhobtb1, Rhoc, Rhoj,
Rhpn1, Riiad1, Rimbp2, Rimoc1, Rint1, Ripk2, Rit2, Rlim, Rmp64, Rnase1, Rnase9, Rnd2, Rnf10, RNF103-CHMP3, RNF113A, Rnf121, Rnf133, Zfp36, Rnf145, Rnf148, Rnf19a, Rnf212, Rnf213, Rnf216, Rnf220,
Rnf224, Rnf34, Rnf7, Rnf8, Robo1, Robo2, Rora, Rpa3, Rpl22, Rpl27a, Rpl29, Rpl7a, Rplp1, Rpp30, Rpp38, Rps15a, Rps16, Rps18, Rps27a, Rreb1, Rrp1b, Rrp9, Rsbn1, Rsph14, Rsph6a,
Rsrc2, Rsrp1, Rsu1, Rtcb, Rtf1, Rtl8c, Rtp3, Rundc1, Ruvbl1, Ruvbl2, Rwdd2b, Rxrb, S100a11, S100a5, S100a9, S100z, S1pr4, Saal1, Sack1c, Sack1f, Safb, Safb2, Samd3, Sap18, Sash3,
Saxo1, Saxo6, Cd36, Scarb2, Scd1, Scfd1, SCGB2A1, Schip1, Scn3a, Scrg1, Scyl1, Sdc4, Sde2, Sdf2, Sdr42e1, Sec11a, Sec14l2, Sec14l3, Sec16b, Sec23b, Sectm1b, Selenbp1, Selenot, Sema3e, Sema7a,
Sephs1, Septin3, Serac1, Serbp1, SERPINA1, Serpina1f, SERPINA3, SERPINB1, SERPINB3, Serpinb6a, Serpinb9, Sertad3, Sertm2, Setd1b, Setd6, Sf3b2, Sf3b3, Sf3b6, Sfrp2, Sfrp4, Sfswap, Sgcg, Sgk3, Sgms2, SGO2,
Sgpp2, Sgsm1, Sgsm2, Sh2d6, Sh2d7, Sh3d19, Sh3gl3, Sh3tc1, Shb, Shld1, Shoc1, Shq1, Siah2, Siglece, Sin3a, Sirpb1a, Siva1, Six1, Ska1, Skp1, Slamf1, Slamf7, Slc10a1, Slc10a4, Slc10a5,
Slc12a1, Slc12a3, Slc12a8, Slc16a1, Slc16a5, Slc18b1, Slc19a3, Slc1a3, Slc22a13, Slc22a2, Slc22a5, Slc22a6, SLC22A9, Slc25a10, Slc25a13, Slc25a5, Slc26a6, Slc27a2, Slc28a1, Slc28a2, Slc2a10, Slc2a2, Slc2a5, Slc30a8, Slc31a1,
Slc33a1, Slc35a1, Slc35b2, Slc35c1, Slc35f5, Slc36a3, Slc38a1, Slc39a11, Slc39a12, Slc39a2, Slc39a4, Slc39a7, Slc44a1, Slc48a1, Slc5a10, Slc5a2, Slc5a9, Slc6a18, Slc7a13, Slc7a1, Slc7a4, Slc7a8, Slc9a4, Slc9a7, Slc9b2,
Slc9c1, SLCO1A2, Slco2a1, Slco5a1, Slit2, Slpi, Slx4ip, Smad6, Smc4, Smc6, Smcr8, Smg6, Smim10l1, Smim12, Smim26, Smim29, Smim40, SMIM47, Smox, Smpdl3a, Smpx, Smyd1, Smyd4, Snap25, Snd1,
Snn, Snrpn, Sntn, Snu13, Snx29, Snx6, Sox2, Sp7, Spa17, Spaca1, Spag11a, Spag16, Spag17, Spag9, Spam1, Sparc, Spata13, Spata16, Spata17, Spata25, SPATA31F1, Spata31h1, Spcs3, SPDYE21, Spem1,
Spem3, Spib, SPIN2B, Spink13, Spink8, SPINK9, Spint4, Spmap2, Spmip1, Spmip11, Spns1, Spock2, Spon1, Spop, Sppl2a, Spred2, Sprr3, Srcap, Srfbp1, Srgap2, Srgn, Sri, Srr, Ssbp1, Sspn,
Ssr4, Sstr5, Ssu2, SSX4B, ST20-MTHFS, St6galnac3, St8sia3, Stag3, Stam2, Stambpl1, Stard3, Stard8, Stat1, Stat5b, Stil, Stim2, Stk24, Stk31, Stk33, Stk4, Stmp1, Ston1, Strit1, Strn4, Stx1a,
Styk1, Sulf1, Sult2a1, Supt6, Supv3l1, Susd2, Svbp, Svs3a, Syce1, Syce2, Sycp2, Sycp3, Syndig1, Syngap1, Syp, Sypl2, Syt1, Syt12, Syvn1, Taar1, TAAR8, Tac4, Taf6l, Taf7l, Tagap,
Tagln3, Tank, Tapbpl, TAS2R10, TAS2R13, Tas2r139, TAS2R14, Tas2r146-ps1, TAS2R16, TAS2R3, TAS2R4, TAS2R40, Tbc1d14, Tbc1d23, Tbc1d24, Tbcc, Tbr1, Tcea1, Tceal1, Tceal6, Tceal7, Tceanc, Tcf19, Tcf7l2, TCL1B,
TCP10L, TCP11X1, Tdrd9, Tectb, Teddm1a, Tektl1, Tenm4, Polk, Tent5b, Terb2, Terf1, Tes, Tesk1, Tespa1, Tet1, Tex101, Tex11, Tex13d, Tex46, Tex50, Tfap2b, Tfb1m, TGIF2LY, Tgm4, Tgm7,
Thap1, Thap2, Thap4, Thbs1, Them6, Thg1l, Thoc7, Thra, Thy1, Tie1, Tigit, Timm21, Timm29, Tinag, Tk1, Tk2, Tktl1, Tln2, Tlr7, Tm4sf1, Tmc3, Tmco4, Tmed1, Tmeff2, Tmem106b,
Tmem116, Tmem120b, Tmem128, Tmem17, Tmem174, Tmem176a, Tmem176b, Tmem181a, Tmem19, Tmem190, Tmem208, Tmem217, Tmem223, Tmem231, Tmem232, Tmem233, Tmem234, Tmem242, Tmem247, Tmem39a, Tmem43, Tmem45a, Tmem47, Tmem50b, Tmem52,
Tmem87a, Tmie, Tmprss11d, Tmprss12, Tmprss13, Tmprss15, Tmprss5, Tmsb10, Tmt1a, Tnfaip2, Tnfaip8l2, Tnfaip8l3, TNFRSF10D, Tnfrsf14, Tnfrsf18, Tnfrsf4, Tnfsf18, Tnip1, Tnks2, Tnnc1, Tnnc2, Tnni1, Tnni3, Tnxb, Tom1,
Tom1l1, Tomm20, Tomm7, Top3a, Top3b, Top6bl, Topaz1, Topors, Tor4a, Tpgs1, Tpo, Tpte, Trabd, Tradd, Traf5, Trdn, Trem1, Trh, Trhr, Trim2, Trim26, Trim29, Trim32, Trim35, Trim38,
Trim43b, Trim46, Trim5, Trim54, Trim55, TRIM6-TRIM34, Trip10, Trmt2b, Trmu, Trnau1ap, Trp53rkb, Trpa1, Trpc5os, Trpc7, Trpv2, Tsc22d4, Tsga10, Tshz1, Tslp, Tspan10, Tspan13, Tspan32, Tspan9, Tspyl2, Tsr1,
Tsr2, Tssk3, Tssk4, Ttc1, Ttc23, Ttc36, Ttc38, Ttc39a, Ttc9c, Ttf2, Ttll13, Ttll8, Ttpa, Ttr, Tub, Tuba1a, Tuba1b, TUBA3C, Tubb3, Tubb4a, Tubb6, Tulp4, Tusc3, Txndc15, Txnl4b,
Txnrd3, Tyr, Tyrobp, Tyw2, U2af1l4, Uba1, Ube2g1, UBE2L5, Ube2u, Ube2v2, Ube2z, Ubl4a, Ubl5, Ubqlnl, Ubr1, Ubxn2b, Uchl1, Uchl3, Ugdh, Ugt1a6a, Ugt1a7c, Umad1, Umod, Unc119b, Unc5cl,
Unc93b1, Upk3b, Uqcrq, Urb1, Urm1, Usf1, Uso1, Usp28, Usp29, Usp32, Usp39, Usp47, Usp48, Usp9x, Usp9y, Uxt, Vbp1, Vegfd, Vezt, Vgll2, Vgll3, Vill, VN1R4, VN1R5, Vpreb1a,
Vps11, Vps33b, Blm, Vps52, Vrk1, Vrk3, Vsig1, Vsig10l, Vsig2, Vwa2, Vwc2l, Wars2, Wbp1, Wbp1l, Wdr17, Wdr20, Wdr35, Wdr44, Wdr46, Wdr48, Wdr49, Wdr55, Wdr6, Wdr75, Wdr77,
Wdr82, Wdr83os, Wfikkn2, Wnt10a, Wnt5a, Xiap, Xkr6, Xkrx, XNDC1N, Xpot, Xrn1, Xtbd1, Yars2, Yeats4, Yipf2, Ypel1, YY1AP1, Zbed3, Zbed6, Zbtb17, Zbtb25, Zbtb26, Zbtb34, Zbtb38, Zbtb5,
Zbtb6, Zbtb7b, ZC3H11C, Zc3h12b, Zc3h18, Zcchc12, Zcchc2, Zdhhc14, Zdhhc15, Zfand1, Zfand3, Zfc3h1, Zfp1, Zfp106, Zfp146, Zfp2, Zfp202, Zfp260, Zfp280d, Zfp322a, Zfp341, Zfp346, Zfp365, Zfp36l1, Zfp37,
Zfp382, Zfp445, Zfp473, Zfp532, Zfp574, Zfp687, Zfp689, Zfp770, Zfp775, Zfp800, Zfp830, Zfp92, Zfr, Zfyve26, Zfyve9, Zik1, Zkscan2, Zkscan7, Zmat4, Zmym6, Zmynd10, Zmynd12, ZNF180, ZNF226, ZNF233,
ZNF248, ZNF286A, ZNF334, ZNF34, ZNF358, ZNF395, ZNF397, ZNF429, ZNF449, ZNF510, ZNF519, ZNF561, ZNF724, ZNF747, ZNF780A, ZNF845, ZNF892, Znrf2, Zranb3, Zscan18, Zxdc, Zyg11b, Zzef1, Zzz3
